Transcription factor: ZNF286A (zinc finger protein 286A)
Species: Homo sapiens
Database: ChEA3 tissue library, endocrine glands
Content: genes co-expressed with the factor in samples of this tissue

Co-expressed genes (300):
TWIST1 TCEA1P2 TAF1A ZNF529 TRMT6 ZUP1 SLC25A51 ZNF280C CHP2 RPSAP44 SPATA21 BTG3 LIPC RP11-599B13.6 SLC25A18 AC016712.1 BAHD1 BCAS4 CENPI RP11-430H12.2 TMC1 RTKN2 CLEC1A LLNLF-176F2.1 STX2
FBXO43 PITHD1 EDRF1 RP11-366M4.15 CTD-2561J22.1 CLLU1 ZNF675 ZNF614 DCAF10 CIAO3 CTD-2575K13.6 ZNF971P RP11-126O22.1 RAB8A RP11-344N17.12 CHRNB4 AHI1 ATP6V0CP3 FAH CPS1 SYT15 SLC6A11 SLC25A26 IARS2P1 RP11-34P13.16
RP11-478C6.1 AC002075.4 QTRT2 SLX1B ERMN CCDC197 HNRNPA1P42 TMEM11 KRT1 UTP15 GOLGA8R THAP2 LRRC37A CELP YBX1P6 CELF5 RP11-297L17.6 RP11-175B9.2 RP11-291L22.9 SMYD4 TAF7 SPTY2D1 FBXO4 C1orf105 RD3
DDX55 CICP27 DISP3 ZNF43 RBMY2FP DNAI7 GSTO2 RAP2C SLC6A16 RPL21P134 RADX GRM1 RP11-887P2.3 PCDHB16 WDR17 IZUMO2 UBIAD1 CALM2P2 KLHL35 PIGC HBS1L ICOSLG NOCT MEFV PSME4
MAPK1 ANKRA2 GTF2IP13 PRDX2P1 PRRT3 AAMDC C14orf39 MRPL12 MTND1P10 RP11-648O15.1 POFUT2 BOLA2B AC019109.1 RPSAP54 KCNN1 PRDM15 MXI1 RP11-486A14.1 PFN1P1 MAP4K5 CASTOR3P HSPA12A ARPC1A GRK3 RPS14P8
EYA3 GFAP ZNF562 FAM47E IQCC PLEKHJ1 RPF2 SLC2A1 HNRNPA1P8 MCRIP1 RGS17 SALL4 IGHVII-23-1 CNEP1R1 SLC36A2 HEMGN L3MBTL2 TRIP13 SCAND1 ZSCAN12 YBX1P10 RLIM CEP135 PTAFR SNCA
SFMBT1 RP11-624J6.2 TOGARAM2 MAP3K9 RP11-641D5.1 BOLA2 RP11-52B19.10 YWHAQP5 EXO1 RBM28 MCM8 MICU2 TMEM158 RP11-96C23.11 ANKRD12 STK4 GMPR ARHGEF10 EEF1A1P14 PNPT1 RP11-570G20.1 ZNF347 DCUN1D1 CTB-50E14.5 BANP
WDR83OS STRN3 SCAPER PHB1P15 FTH1P5 ZNF440 RP11-100N21.1 FOXK2 RP11-226E21.4 RP11-252A24.2 DNAL1 RUVBL1 GAPVD1 PAM16 MRPS5 STRADB ZDHHC24 CMB9-22P13.1 RP11-288K12.1 EIF2S2 ESCO2 C1orf50 USP37 C16orf95 PIAS2
LINS1 SLC25A39 IL23R POLR2G MSRB3 SEPTIN7P2 FLVCR1 SANBR CRCP ADH4 IRGQ SLC13A1 METTL2B AKT1S1 DENND5B ZNF451 DDX6 HSPH1 MTREX GLRX5 DNAJA4 JSRP1 RHOQP1 AGPAT4 UBXN2A
ZNF93 CC2D2A CSTF1 GJC1 INTS4P2 PRKN HBBP1 MYBL1 PPARGC1B GSTT4 ZNF667 ZNF547 PANO1 NUP62 LCORL CBL SLC27A5 PGAM5 HAS2 FAM184B KIF19 EIF1AY RRP15 AL590235.1 ALKBH1
SIRAL1 RBBP5 BLVRB SLC16A1 ISCA1 CDC23 ZNF530 SLAMF7 PAGE5 NMNAT1 SLC12A6 ZSCAN22 CENPL VPS4B ADCY10 MTO1 PTGFR KIN SLC24A4 ABCE1 CCL22 MRPS30 RBPJ FTH1P21 TSR1
ZNF417 KLF3 ZNF718 TIRAP AQP6 RP11-544M22.13 AASS CLASP2 KLHDC1 MIMS1 ZNF785 ISCA1P1 MTPN URB1 SULT1C4 CD160 NAV3 PGAM1 GABRA2 GFOD2 C1orf167 AC069542.1 DNAJC5B TOR1AIP2 SMPD3
